autosomal recessive nonsyndromic deafness 68
Rattus norvegicus, Alliance of Genome Resources disease annotations

An autosomal recessive nonsyndromic deafness that has material basis in mutation in the S1PR2 gene on chromosome 19p13.

Identifier: DOID:0110519
Synonyms: autosomal recessive deafness 68; AUTOSOMAL RECESSIVE NONSYNDROMIC HEARING LOSS 68; DFNB68; S1PR2-RELATED CONDITION
Parent terms: is a autosomal recessive nonsyndromic deafness
Evidence codes: IEA electronic annotation

Associated genes (1):
- S1pr2 (sphingosine-1-phosphate receptor 2): implicated via orthology, IEA based on S1PR2 (Hsa), S1pr2 (Mmu)
